Organism: Drosophila melanogaster
Source: FlyEnrichr library GO Biological Process GeneRIF Predicted zscore
Set type: genes predicted for the term from their co-expression with genes already linked to it

Genes (85):
- Psi (P-element somatic inhibitor)
- dlp (dally-like)
- ds (dachsous)
- PlexB (Plexin B)
- dlg1 (discs large 1)
- CtBP (C-terminal Binding Protein)
- B-H1 (BarH1)
- Wnt5 (Wnt oncogene analog 5)
- esn (espinas)
- toy (twin of eyeless)
- so (sine oculis)
- AGO1 (Argonaute-1)
- PDZ-GEF (PDZ domain-containing guanine nucleotide exchange factor)
- uif (uninflatable)
- Cad99C (Cadherin 99C)
- DIP2 (DISCO Interacting Protein 2)
- N (Notch)
- Inx3 (Innexin 3)
- ihog (interference hedgehog)
- Nrx-IV (Neurexin IV)
- ab (abrupt)
- Inx2 (Innexin 2)
- drl (derailed)
- vari (varicose)
- gukh (GUK-holder)
- ft (fat)
- fz2 (frizzled 2)
- Sxl (Sex lethal)
- exd (extradenticle)
- trn (tartan)
- ey (eyeless)
- Pcf11 (Pcf11 cleavage and polyadenylation factor subunit)
- Eph (Eph receptor tyrosine kinase)
- Tnks (tankyrase)
- 18w (18 wheeler)
- Sema2b (Semaphorin 2b)
- jing (jing)
- psq (pipsqueak)
- gogo (golden goal)
- Tollo (tollo)
- aPKC (atypical protein kinase C)
- dac (dachshund)
- ci (cubitus interruptus)
- brat (brain tumor)
- ewg (erect wing)
- sano (serrano)
- emc (extra macrochaetae)
- Fas3 (Fasciclin 3)
- ed (echinoid)
- noc (no ocelli)
- Sema1a (Semaphorin 1a)
- elav (embryonic lethal abnormal vision)
- Nrg (Neuroglian)
- PlexA (Plexin A)
- wde (windei)
- pk (prickle)
- Toll-7 (Toll-7)
- kug (kugelei)
- Lrrk (Leucine-rich repeat kinase)
- fz (frizzled)
- ogre (optic ganglion reduced)
- shg (shotgun)
- Cirl (Calcium-independent receptor for alpha-latrotoxin)
- crb (crumbs)
- wnd (wallenda)
- tkv (thickveins)
- Zyx (Zyxin)
- ec (echinus)
- hbs (hibris)
- Ten-a (Tenascin accessory)
- sinu (sinuous)
- DCP2 (Decapping protein 2)
- RhoGAPp190 (Rho GTPase activating protein p190)
- comm (commissureless)
- Gli (Gliotactin)
- fj (four-jointed)
- heph (hephaestus)
- numb (numb)
- TBPH (TAR DNA-binding protein-43 homolog)
- stan (starry night)
- pum (pumilio)
- chn (charlatan)
- Ephrin (ephrin)
- eya (eyes absent)
- EcR (Ecdysone receptor)

Gene set: retinal metabolic process (GO:0042574)
